Disease: Ehlers-Danlos syndrome spondylodysplastic type 1
Species: Xenopus laevis
Database: Alliance of Genome Resources disease annotations
Description: An Ehlers-Danlos syndrome that is characterized by short stature, developmental anomalies of the forearm bones and elbow, and bowing of extremities, in addition to the classic stigmata of Ehlers-Danlos syndrome, including joint laxity, skin hyperextensibility, and poor wound healing and that has material basis in homozygous or compound heterozygous mutation in the B4GALT7 gene on chromosome 5q35.
Identifier: DOID:0080738
Synonyms: B4GALT7-related condition; defective biosynthesis of PDS; defective biosynthesis of proteodermatan sulfate; dermatan sulfate proteoglycan; EDSP1; EDSSLA
Parent terms: is a autosomal recessive disease; is a Ehlers-Danlos syndrome
Evidence codes: IEA electronic annotation

Associated genes (2):
- b4galt7.L (xylosylprotein beta 1,4-galactosyltransferase, polypeptide 7 L homeolog): implicated via orthology, IEA based on B4GALT7 (Hsa)
- b4galt7.S (xylosylprotein beta 1,4-galactosyltransferase, polypeptide 7 S homeolog): implicated via orthology, IEA based on B4GALT7 (Hsa)
